Alx4 (aristaless-like homeobox 4)
Mus musculus, DoRothEA, low-confidence levels D and E

Confidence scale: A (highest, curated) to E (lowest, predicted from motifs or co-expression)

Confidence E, positive mode of regulation (408):
Abca13, Abcc4, Abcc9, Abtb3, Acad11, Actr3b, Adam2, Adck1, Adcyap1r1, Add1, Adgb, Adgra2, Afap1l2, Afdn, Agap2, Alg10, Alkal2, Alkbh5, Anapc16, Angptl6, Ankmy1, Ankrd49, Anks1, Anks4b, Apex1,
Aplnr, Armc3, Atg7, Atp12a, Atp6ap1l, Atp7b, Azi2, Baz1a, Bcar3, Bfar, Bhlhe22, Bhlhe40, Bicdl2, Bmp5, Brcc3, Brip1, C1galt1, C330018D20Rik, Caln1, Card10, Ccdc172, Ccdc180, Ccdc8, Ccnb1ip1, Ccnb3,
Ccr6, Cd14, Cdadc1, Cdk13, Cdk5, Cdkn2c, Cds1, Cept1, Cfap410, Chi3l1, Chic1, Chkb, Chmp7, Chrna4, Cimip6, Clcn5, Clip1, Cmtm4, Cnp, Cntln, Cntn5, Col4a6, Cops5, Cped1, Crebrf,
Crip1, Crmp1, Cxcl9, Cyfip2, Cylc2, Cyld, Cyp19a1, D030056L22Rik, Dbx1, Dclk3, Ddi2, Dexi, Dhrs7, Dhx15, Dio2, Dixdc1, Dnah3, Dnajb14, Dock10, Dpy19l1, Dpy19l2, Dtna, Dus4l, Ect2l, Elk4,
Elmo1, Eps8, Ermard, Ermardl2, Esco2, Etl4, Exd1, Fabp2, Fam149a, Fam163a, Fam98a, Fbln7, Fbxl22, Fbxo15, Fbxo45, Fbxw10, Fbxw7, Fcer1a, Fgf10, Flnb, Foxd2, Frmd4a, Fstl1, Gabrb3, Galnt14,
Galnt16, Gcnt2, Gdf2, Gfi1, Gfm1, Gjc1, Gli1, Gli2, Glod4, Glt8d1, Gpc6, Gpm6b, Gpn1, Gpx8, Gria2, Grik1, Grm5, Grwd1, Hdac9, Heg1, Hikeshi, Hmga1, Hmga1b, Hnf1b, Hnrnpr,
Hook1, Igsf10, Ints3, Ints6, Irx4, Irx5, Itga11, Itga7, Itgav, Itsn1, Kank1, Kbtbd11, Kcnh1, Kcnn3, Kcnt2, Khdc3, Klf14, Klf7, Klhdc2, Klhdc8a, Klhl12, Klhl29, Klhl34, Krt1, Krtap1-5,
Lair1, Lama3, Lamb1, Lamp1, Lbx1, Lca5l, Ldb1, Lgals8, Lingo1, Lix1, Lman2l, Loxl1, Lrif1, Lrrc74a, Lrtm1, Lsp1, Lyg2, Mab21l1, Macrod2, Marchf11, Marcks, Mark3, Mast4, Mat2b, Mbnl1,
Mcm3ap, Mctp1, Med15, Med27, Medag, Mei4, Memo1, Meox2, Mgat4c, Mgst1, Mia2, Mitf, Mllt10, Mlxip, Mpp2, Mrap, Mrc2, Mrpl22, Mrpl51, Mrps28, Msantd2, Mt4, Mtg1, Mthfd2l, Mthfs,
Mthfsl, Mtmr4, Muc20, Myf6, Myo16, Myo18a, Myo1h, Myo3b, Myocd, Natd1, Nbea, Ncald, Ncam1, Ncapd2, Ndufs1, Nek11, Ninl, Nipal1, Nktr, Nlgn2, Nme4, Nono, Notch3, Nrbp1, Nrg3,
Nrxn2, Nt5dc3, Ntm, Ntrk2, Nxf1, Oc90, Ogdh, Olfml2a, Opa3, Or10x1, Or10x4, Or2w1, Or2w1b, Or5b12, Or5b12b, Or5k1, Or5k1b, Osbpl1a, Osgep, Pabir2, Palld, Panx3, Paxbp1, Pccb, Pcdh8,
Pcdha7, Pcdha8, Pcdhga10, Pcgf3, Pclo, Pcmt1, Pcp2, Pde1a, Pde4d, Pde7b, Pdha1, Pfdn4, Pgbd5, Phtf1, Picalm, Pik3cg, Pld1, Plxnc1, Polr3b, Ppp1r10, Ppp1r12a, Ppp2r5e, Prepl, Prrc2b, Prss56,
Psme4, Psmg4, Ptbp2, Ptdss1, Pth2r, Ptx4, Qtgal, Rab30, Rabep2, Rabgap1l, Rabggtb, Ranbp9, Rasgrp1, Rbmy, Rcor2, Rgmb, Rgs12, Rhox13, Ripk2, Rnf13, Rnf207, Rngtt, Rs1, Rsph9, Runx3,
Scn1a, Sec23a, Senp2, Serac1, Sertad4, Shroom3, Siglecg, Slc11a2, Slc26a10, Slc35c1, Slc4a1ap, Slc4a2, Slc5a12, Slco1a1, Slco1a4, Slco1a5, Slco1a6, Slco1b2, Slco6c1, Slco6d1, Slu7, Smg1, Smndc1, Snx3, Spag6l,
Srebf1, Ssr1, St8sia3, Stag3, Stap1, Stard13, Stk25, Sv2c, Syt12, Tbc1d1, Tbr1, Tbx15, Tbx19, Tbxa2r, Tcf4, Tectb, Tent4a, Tes, Tfap2d, Thap1, Thtpa, Timm21, Tiprl, Tle4, Tmed5,
Tmem179, Tmem26, Tmprss3, Tnip3, Tnk2, Tpx2, Tra2a, Traf2, Tril, Trim24, Trim6, Trrap, Tub, Uba5, Ugp2, Vezt, Vps33b, Vwa3b, Vwf, Wdhd1, Wdr37, Wnk2, Wrn, Wwc2, Yipf4,
Zbtb20, Zbtb38, Zfhx3, Zfp213, Zfp365, Zfp423, Zmynd8, Zng1
